Organism: Homo sapiens
Source: Harmonizome dataset GWASdb SNP-Phenotype Associations
Set type: phenotype
Association: gene-phenotype associations by manual GWAS curation
Measurement: genetic association by data aggregation from genome-wide association and other genetic association studies

Genes (79):
- SH2B3 (SH2B adaptor protein 3)
- ATXN2 (ataxin 2)
- NAA25 (N-alpha-acetyltransferase 25, NatB auxiliary subunit)
- HECTD4 (HECT domain E3 ubiquitin protein ligase 4)
- VAV3 (vav guanine nucleotide exchange factor 3)
- PTPN11 (protein tyrosine phosphatase non-receptor type 11)
- SHQ1 (SHQ1, H/ACA ribonucleoprotein assembly factor)
- HLA-B (major histocompatibility complex, class I, B)
- HLA-DQA1 (major histocompatibility complex, class II, DQ alpha 1)
- PDE8B (phosphodiesterase 8B)
- HLA-DQB1 (major histocompatibility complex, class II, DQ beta 1)
- C6orf15 (chromosome 6 open reading frame 15)
- INSR (insulin receptor)
- RECQL5 (RecQ like helicase 5)
- CTLA4 (cytotoxic T-lymphocyte associated protein 4)
- ASIC2 (acid sensing ion channel subunit 2)
- ZNF804B (zinc finger protein 804B)
- C1QTNF6 (C1q and TNF related 6)
- MTF1 (metal regulatory transcription factor 1)
- HCG22 (HLA complex group 22)
- LOC100506999
- TSHZ2 (teashirt zinc finger homeobox 2)
- INPP5B (inositol polyphosphate-5-phosphatase B)
- HNRNPAB (heterogeneous nuclear ribonucleoprotein A/B)
- PFKP (phosphofructokinase, platelet)
- PPP2R2C (protein phosphatase 2 regulatory subunit Bgamma)
- RAB20 (RAB20, member RAS oncogene family)
- CLECL1 (C-type lectin like 1)
- CALN1 (calneuron 1)
- PRKCE (protein kinase C epsilon)
- GRIN3A (glutamate ionotropic receptor NMDA type subunit 3A)
- ZDHHC17 (zDHHC palmitoyltransferase 17)
- THSD4 (thrombospondin type 1 domain containing 4)
- PCDH15 (protocadherin related 15)
- GNG2 (G protein subunit gamma 2)
- SNAP47 (synaptosome associated protein 47)
- AGER (advanced glycosylation end-product specific receptor)
- BTNL2 (butyrophilin like 2)
- CNTNAP2 (contactin associated protein 2)
- FOXE1 (forkhead box E1)
- GTF2F1 (general transcription factor IIF subunit 1)
- FKTN (fukutin)
- VTI1A (vesicle transport through interaction with t-SNAREs 1A)
- RBP4 (retinol binding protein 4)
- VMP1 (vacuole membrane protein 1)
- TTLL6 (tubulin tyrosine ligase like 6)
- TRIM15 (tripartite motif containing 15)
- CAPZB (capping actin protein of muscle Z-line subunit beta)
- ANKRD26 (ankyrin repeat domain 26)
- WHRN (whirlin)
- CASC15 (cancer susceptibility 15)
- YRDC (yrdC N6-threonylcarbamoyltransferase domain containing)
- IL2RA (interleukin 2 receptor subunit alpha)
- CLDN2 (claudin 2)
- ARHGEF10 (Rho guanine nucleotide exchange factor 10)
- KIRREL3 (kirre like nephrin family adhesion molecule 3)
- CHL1 (cell adhesion molecule L1 like)
- KLHL29 (kelch like family member 29)
- DCBLD1 (discoidin, CUB and LCCL domain containing 1)
- IGF2BP1 (insulin like growth factor 2 mRNA binding protein 1)
- URI1 (URI1 prefoldin like chaperone)
- OPCML (opioid binding protein/cell adhesion molecule like)
- DAAM1 (dishevelled associated activator of morphogenesis 1)
- DKK2 (dickkopf Wnt signaling pathway inhibitor 2)
- TNNT3 (troponin T3, fast skeletal type)
- CNTN4 (contactin 4)
- SORL1 (sortilin related receptor 1)
- GPC5 (glypican 5)
- ERICH1 (glutamate rich 1)
- PDE10A (phosphodiesterase 10A)
- ERCC5 (ERCC excision repair 5, endonuclease)
- TAP2 (transporter 2, ATP binding cassette subfamily B member)
- MACROD2 (mono-ADP ribosylhydrolase 2)
- MAN1C1 (mannosidase alpha class 1C member 1)
- HCG9 (HLA complex group 9)
- CEP43 (centrosomal protein 43)
- LEMD2 (LEM domain nuclear envelope protein 2)
- CLEC16A (C-type lectin domain containing 16A)
- GABBR1 (gamma-aminobutyric acid type B receptor subunit 1)

Gene set: hypothyroidism
A deficiency of thyroid hormone. (Experimental Factor Ontology, EFO_0004705)
Link: http://jjwanglab.org/gwasdb/gwasdb2/gwasdb2/go_trait/HP:0000821
